Chromosome 23
Gallus gallus, miEAA, miRBase Chromosomes mature

microRNAs (16):
gga-miR-12248-3p gga-miR-12248-5p gga-miR-124b gga-miR-133c-3p gga-miR-133c-5p gga-miR-1724 gga-miR-1780 gga-miR-1b-3p gga-miR-1b-5p gga-miR-30c-1-3p gga-miR-30c-5p gga-miR-30e-3p gga-miR-30e-5p gga-miR-3531-3p gga-miR-3531-5p gga-miR-6637-3p
